GO0048593 camera type eye morphogenesis
Homo sapiens, miEAA, miRWalk GO mature

microRNAs (75):
- hsa-miR-296-3p
- hsa-miR-196a-5p
- hsa-let-7b-5p
- hsa-miR-29c-3p
- hsa-miR-29b-3p
- hsa-miR-147a
- hsa-miR-31-5p
- hsa-miR-1301-3p
- hsa-miR-520g-3p
- hsa-miR-17-5p
- hsa-miR-20a-5p
- hsa-miR-15a-5p
- hsa-miR-9-5p
- hsa-miR-615-3p
- hsa-miR-26b-5p
- hsa-miR-503-5p
- hsa-miR-16-5p
- hsa-miR-150-5p
- hsa-miR-335-5p
- hsa-miR-373-3p
- hsa-miR-378a-3p
- hsa-miR-383-5p
- hsa-miR-370-3p
- hsa-miR-149-5p
- hsa-miR-504-5p
- hsa-miR-330-3p
- hsa-miR-106b-5p
- hsa-miR-590-3p
- hsa-miR-193b-3p
- hsa-miR-101-3p
- hsa-miR-205-5p
- hsa-miR-99a-5p
- hsa-miR-18a-3p
- hsa-miR-140-5p
- hsa-miR-423-5p
- hsa-miR-126-3p
- hsa-miR-20a-3p
- hsa-miR-106a-5p
- hsa-miR-93-5p
- hsa-miR-124-3p
- hsa-miR-133a-3p
- hsa-miR-21-5p
- hsa-miR-302d-3p
- hsa-miR-34b-3p
- hsa-miR-34b-5p
- hsa-miR-145-5p
- hsa-miR-107
- hsa-miR-92a-3p
- hsa-miR-200b-3p
- hsa-miR-125a-5p
- hsa-miR-340-5p
- hsa-miR-155-5p
- hsa-miR-200c-3p
- hsa-miR-148b-3p
- hsa-miR-20b-5p
- hsa-miR-3619-5p
- hsa-miR-92b-3p
- hsa-let-7e-5p
- hsa-miR-221-3p
- hsa-miR-484
- hsa-miR-361-5p
- hsa-miR-424-5p
- hsa-miR-769-3p
- hsa-miR-195-5p
- hsa-miR-744-5p
- hsa-miR-34a-5p
- hsa-miR-1-3p
- hsa-miR-10b-5p
- hsa-miR-15b-5p
- hsa-miR-331-3p
- hsa-miR-99b-5p
- hsa-miR-134-5p
- hsa-miR-1260b
- hsa-miR-372-3p
- hsa-miR-520h
